Organism: Candida albicans SC5314
Source: Gene Ontology annotations
Aspect: biological process
Evidence codes: IBA biological aspect of ancestor

Genes annotated directly (3):
- RUB1 (NEDD8 family protein): involved in, IBA
- UBI3 (ubiquitin-ribosomal 40S subunit protein S31 fusion protein): involved in, IBA
- UBI4 (ubiquitin): involved in, IBA

Further genes annotated to more specific terms (131):
- MUB1 (Mub1p)
- VPS27 (ESCRT-0 subunit protein)
- PRE6 (proteasome core particle subunit alpha 4)
- RPN1 (proteasome regulatory particle base subunit)
- CDC23 (anaphase promoting complex subunit)
- RPN12
- CAALFM_CR01820WA (uncharacterized protein)
- CAALFM_CR09750CA (phosphatidylinositol-3-phosphate-binding ubiquitin-protein ligase)
- RPN8 (proteasome regulatory particle lid subunit)
- PRE10 (proteasome core particle subunit alpha 7)
- CUE5 (ubiquitin-binding protein)
- VPS28 (ESCRT-I subunit protein)
- CAALFM_C401290WA (uncharacterized protein)
- FGR51 (Fgr51p)
- UBA1 (E1 ubiquitin-activating protein)
- CAALFM_C602300CA (uncharacterized protein)
- RPT6 (proteasome regulatory particle base subunit)
- SHP1 (protein phosphatase regulator)
- CAALFM_C405340WA (anaphase promoting complex subunit)
- CAALFM_C405220CA (anaphase promoting complex subunit 5)
- GRR1 (SCF ubiquitin ligase complex subunit)
- RPN9
- CAALFM_C703140WA (uncharacterized protein)
- NPL4 (Npl4p)
- UBC4 (E2 ubiquitin-conjugating protein)
- CAALFM_C305850WA (glucose-induced degradation complex subunit)
- PRE8 (proteasome core particle subunit alpha 2)
- CAALFM_C107390WA (uncharacterized protein)
- DOA1 (Doa1p)
- APC1 (anaphase promoting complex subunit 1)
- RPN2 (proteasome regulatory particle base subunit)
- RPN6 (proteasome regulatory particle lid subunit)
- UBC8 (E2 ubiquitin-conjugating protein)
- CAALFM_C302410CA (ubiquitin-protein ligase)
- RPN3 (proteasome regulatory particle lid subunit)
- YUH2 (Yuh2p)
- VPS24 (ESCRT-III subunit protein)
- VPS2 (ESCRT-III subunit protein)
- RAD7 (UV-damaged DNA-binding protein)
- UBC15 (Ubc15p)
- CAALFM_C306560WA (glucose-induced degradation complex subunit)
- CAALFM_C107220WA (uncharacterized protein)
- DOA10
- CAALFM_C502450WA (glucose-induced degradation complex subunit)
- CAALFM_C104560WA (ubiquitin-protein ligase)
- CAALFM_C400470CA (uncharacterized protein)
- SNF7 (ESCRT-III subunit protein)
- RPN4 (stress-regulated transcription factor)
- SKP1 (SCF ubiquitin ligase subunit)
- CAALFM_CR05980WA (ubiquitin-specific protease)
- CAALFM_C300380CA (DNA-binding SCF ubiquitin ligase subunit)
- CAALFM_C404750WA (glucose-induced degradation complex subunit)
- VPS4 (AAA family ATPase)
- CDC27 (anaphase promoting complex subunit)
- PRE5 (proteasome core particle subunit alpha 6)
- PRE4
- PRE2 (proteasome core particle subunit beta 5)
- CAALFM_C304260WA (uncharacterized protein)
- CAALFM_C400500WA (ubiquitin-ubiquitin ligase)
- GGA2 (phosphatidylinositol 4-phosphate-binding protein)
- RPT4 (proteasome regulatory particle base subunit)
- PRE9 (proteasome core particle subunit alpha 3)
- PRE3 (proteasome core particle subunit beta 1)
- HSE1 (ESCRT-0 subunit protein)
- CAALFM_C304870WA (uncharacterized protein)
- CAALFM_C703240WA (glucose-induced degradation complex subunit)
- ELC1 (elongin C)
- AMN1 (Amn1p)
- CAALFM_C402960WA (putative ubiquitin-protein ligase)
- CAALFM_C604470CA (ubiquitin-protein ligase)
- CAALFM_CR05540CA (uncharacterized protein)
- VPS20 (ESCRT-III subunit protein)
- CAALFM_C206120CA (putative polyadenylation protein)
- CAALFM_CR10610CA (anaphase promoting complex subunit 11)
- RPN10 (proteasome regulatory particle base subunit)
- CDC34 (SCF E2 ubiquitin-protein ligase catalytic subunit)
- CAALFM_C601620WA (uncharacterized protein)
- CDC48 (AAA family ATPase)
- CAALFM_C106200WA (uncharacterized protein)
- CAALFM_C306810WA (anaphase promoting complex subunit 2)
- CAALFM_C500060CA (anaphase promoting complex subunit 4)
- PUP1 (proteasome core particle subunit beta 2)
- CAALFM_C402920WA (uncharacterized protein)
- CAALFM_C104960CA (SCF ubiquitin ligase complex subunit)
- CAALFM_CR01170WA (putative ubiquitin-protein ligase)
- CAALFM_C109840CA (uncharacterized protein)
- CAALFM_C207610CA (uncharacterized protein)
- UBR1 (E3 ubiquitin-protein ligase)
- CAALFM_C304790WA (RBR-type E3 ubiquitin transferase)
- CAALFM_C114170WA (E3 ubiquitin-protein ligase)
- CDH1 (Cdh1p)
- CAALFM_C604050WA (uncharacterized protein)
- RPT2 (proteasome regulatory particle base subunit)
- PUP2 (proteasome core particle subunit alpha 5)
- VPS22 (ESCRT-II subunit protein)
- BRO1 (Bro1p)
- CAALFM_C300940WA (ubiquitin-protein ligase)
- CAALFM_C401470WA (SCF ubiquitin ligase complex subunit)
- ATS1 (Ats1p)
- RPT1 (proteasome regulatory particle base subunit)
- CAALFM_C600170CA (mRNA-binding ubiquitin-specific protease)
- PR26 (proteasome regulatory particle base subunit)
- CAALFM_CR03560WA (uncharacterized protein)
- RAD23 (Rad23p)
- CAALFM_CR00370WA (cullin)
- UBP8
- SCL1 (proteasome core particle subunit alpha 1)
- CSU57
- UBC7
- CAALFM_C210670WA (ubiquitin domain-containing protein DSK2)
- CDC53 (cullin)
- HRD1
- CAALFM_C600260WA (ubiquitin-conjugating protein)
- PRE1 (proteasome core particle subunit beta 4)
- CAALFM_C302770CA (uncharacterized protein)
- UBP6 (ubiquitin-specific protease)
- CAALFM_C101300WA (uncharacterized protein)
- VPS36 (ESCRT-II subunit protein)
- TIP120 (Tip120p)
- RTT101 (cullin)
- CAALFM_C405250WA (uncharacterized protein)
- RPT5 (proteasome regulatory particle base subunit)
- CDC20 (ubiquitin-protein transferase activating protein)
- RPN7 (proteasome regulatory particle lid subunit)
- RPN11
- RSP5 (NEDD4 family E3 ubiquitin-protein ligase)
- RAD6 (E2 ubiquitin-conjugating protein)
- HRT1 (SCF ubiquitin ligase complex subunit)
- CAALFM_CR08650CA (putative ubiquitin-protein ligase)
- CDC4 (SCF ubiquitin ligase complex subunit)
- TOM1 (E3 ubiquitin-protein ligase)

GO term: modification-dependent protein catabolic process
The chemical reactions and pathways resulting in the breakdown of a protein or peptide by hydrolysis of its peptide bonds, initiated by the covalent modification of the target protein.
Identifier: GO:0019941
Synonyms: modification-dependent protein breakdown; modification-dependent protein catabolism; modification-dependent protein degradation; modification-dependent proteolysis; modification-initiated protein catabolic process; modification-initiated protein catabolism
Parent terms: is a protein catabolic process; is a modification-dependent macromolecule catabolic process
Child terms with annotated genes: ubiquitin-dependent protein catabolic process (131)
